Mus poschiavinus: curated Gene Ontology annotations
Source: UniProt-GOA
Evidence codes: ISS sequence or structural similarity

mitochondrial inner membrane (cellular component, GO:0005743)
- MT-CYB (Cytochrome b): located in, ISS
